peptide-N4-(N-acetyl-beta-glucosaminyl)asparagine amidase activity
Drosophila melanogaster, Gene Ontology annotations

Catalysis of the reaction: 4-N-(N-acetyl-D-glucosaminyl)-protein + H2O = N-acetyl-beta-D-glucosaminylamine + peptide L-aspartate. This reaction is the hydrolysis of an N4-(acetyl-beta-D-glucosaminyl)asparagine residue in which the N-acetyl-D-glucosamine residue may be further glycosylated, to yield a (substituted) N-acetyl-beta-D-glucosaminylamine and the peptide containing an aspartic residue.

Identifier: GO:0000224
Synonyms: PNGase
Parent terms: is a hydrolase activity, acting on carbon-nitrogen (but not peptide) bonds, in linear amides
Aspect: molecular function
Evidence codes: IBA biological aspect of ancestor; IEA electronic annotation; IGI genetic interaction; IMP mutant phenotype

Genes annotated directly (1):
- Pngl (PNGase-like): enables, IGI with UniProtKB:Q02890 PMID:28826503; IMP (has input dpp; part of positive regulation of BMP signaling pathway) PMID:32720893; IEA; IBA
